GO term: protein targeting to lysosome
Species: Xenopus tropicalis
Database: Gene Ontology annotations
Description: The process of directing proteins towards the lysosome using signals contained within the protein.
Identifier: GO:0006622
Synonyms: protein-lysosome targeting
Parent terms: is a protein targeting to vacuole; is a lysosomal transport; is a protein localization to lysosome
Child terms with annotated genes: N-glycan processing to lysosome (1); protein targeting to lysosome involved in chaperone-mediated autophagy (1)
Aspect: biological process
Evidence codes: IBA biological aspect of ancestor; IEA electronic annotation

Genes annotated directly (4):
- igf2r (insulin like growth factor 2 receptor): involved in, IBA
- m6pr (mannose-6-phosphate receptor (cation dependent)): acts upstream of or within, IEA | involved in, IBA
- scarb2 (scavenger receptor class B member 2): involved in, IBA
- sorl1 (sortilin-related receptor, L(DLR class) A repeats containing): involved in, IBA

Further genes annotated to more specific terms (2):
- gnptab (N-acetylglucosamine-1-phosphate transferase subunits alpha and beta)
- lamp2 (lysosomal-associated membrane protein 2)
